Organism: Xenopus laevis
Source: Alliance of Genome Resources disease annotations
Evidence codes: IEA electronic annotation

Associated genes (2):
- lmna.L (lamin A/C L homeolog): implicated via orthology, IEA based on LMNA (Hsa)
- lmna.S (lamin A/C S homeolog): implicated via orthology, IEA based on LMNA (Hsa)

Disease: dilated cardiomyopathy 1A
A dilated cardiomyopathy that has material basis in mutation in the LMNA gene on chromosome 1q21.
Identifier: DOID:0110425
Synonyms: CDCD1; CMD1A; dilated cardiomyopathy, LMNA; dilated cardiomyopathy with conduction defect 1; familial dilated cardiomyopathy with conduction defect due to LMNA mutation
Parent terms: is a autosomal dominant disease; is a dilated cardiomyopathy; is a Laminopathies
